Gene list: cell culture
Species: Homo sapiens
Database: Harmonizome dataset TISSUES Experimental Tissue Protein Expression Evidence Scores
Description: Cells taken from a living organism and grown under controlled conditions (in culture). Methods used to maintain cell lines or strains. (BRENDA Tissue and Enzyme Source Ontology, BTO_0000214)
Set type: tissue
Association: protein-tissue associations by integrating evidence from experimental studies
Measurement: association by data aggregation

Genes (242):
MYH10, AKT2, SUPT6H, NHERF4, GPI, FLNA, EXOC5, NUMA1, SACS, KCNG3, TPR, NRIP1, GCC1, MYH9, NFE2L1, RNF17, GCN1, POLR2I, ATM, IQGAP1, EIF3A, HUWE1, VPS13C, P2RX7, KIF20B,
PRPF8, GPR161, PARP1, EPRS1, PTPRC, KTN1, UBR4, CLTC, ROBO1, AKAP13, RECK, CLTCL1, SMCHD1, MYOD1, MYF6, MYF5, BOD1L1, DOCK11, IFNB1, UTRN, CENPL, SPATA17, ACTN1, CAD, VCL,
KLHL17, SPEN, MYOG, DOCK6, IGF2R, DOCK10, LRPPRC, COPA, APOBR, EHD2, EHD3, TAF1B, KRT28, EFTUD2, KRT25, VARS1, DAB2IP, DPEP1, IARS1, CSE1L, YLPM1, NNT, NCOR1, HADHA, AADACL2,
SART1, CCT5, CCT7, CCT3, CCT8, RNF41, KRT24, LARS1, EHD1, USP7, PNPLA8, FRY, TRIP12, PBRM1, PHLDB2, RASAL2, CNOT1, SART3, ADAR, VCPIP1, HCFC2, HCFC1, SND1, ARID1A, SYNGAP1,
SF3B2, SF3B1, TPP2, USP47, RPN1, HSPA9, YARS1, NUP205, ZNF638, BAZ1B, ARAP2, MVP, FNBP1, HTT, DDB1, CROCC, DDX42, PDIA2, GOLGA4, SLFN13, SF3B3, ARHGAP4, CLGN, PIK3CD, AGL,
PLCXD2, MTHFD1, PPP1R15B, NUCLEOLIN, GOSR1, PDIA4, SRRM2, ACO2, AHCTF1, EEA1, HNRNPM, FASN, CKAP5, NIPBL, WDR1, GLG1, DDHD2, TLL2, DNAJC13, AP2A1, NUP93, PREX1, PSMD1, MYBBP1A, SYNE3,
SERPINB11, TP53BP1, NUP210, NUP214, NUP155, UPF1, AP2B1, HSPD1, FRYL, STIP1, KRT33B, SLK, XRCC6, XRCC5, KRT32, KRT31, PCNT, UBA6, UBA1, PHF3, SSB, MYCBP2, SPEF2, GOLGB1, DCTN1,
SUPT5H, FERMT3, VAV3, VAV1, CCP110, SEC16A, ZFYVE16, PYGB, CAND1, VCP, MYO1G, C22orf23, EIF3CL, PSMA8, ERAP1, RECQL, UGGT2, UGGT1, XPO7, COPB2, COPB1, EPS15, P4HB, NPEPPS, TKT,
NOP56, ARHGEF2, TCFL5, WNT8B, SAMHD1, GNRHR, LMNB2, SYMPK, LMNB1, KRT18, ARHGAP45, NES, SLTM, ACLY, U2SURP, PRPF6, CANX, TRIM29, HSP90B1, DDI1, RAD50, H2AC11, AHNAK, EEF2, USP24,
ANXA6, FMNL3, CNTROB, PSMD2, DSP, RNF213, TLN1, MACF1, SNRNP200, ZNF343, DHX9, INPP5D, DIAPH1, MYO18A, C9, TOP2B, CPS1
